# Brain Injuries

Organism: Homo sapiens
Source: Rat Genome Database disease ontology annotations
Evidence codes: EXP inferred from experiment; IDA direct assay; IEA electronic annotation; IEP expression pattern; IMP mutant phenotype; ISO sequence orthology

Acute and chronic (see also BRAIN INJURIES, CHRONIC) injuries to the brain, including the cerebral hemispheres, CEREBELLUM, and BRAIN STEM. Clinical manifestations depend on the nature of injury. Diffuse trauma to the brain is frequently associated with DIFFUSE AXONAL INJURY or COMA, POST-TRAUMATIC. Localized injuries may be associated with NEUROBEHAVIORAL MANIFESTATIONS; HEMIPARESIS, or other focal neurologic deficits.

Genes annotated directly (250):
- ABCC8: treatment, ISO PMID:21107131
- ACAN: ISO PMID:18511192
- ACTR2: ISO PMID:22120305
- ADCYAP1: ISO PMID:16689670
- ADRA1A: ISO PMID:20974230
- AGER: ISO PMID:22491548; ISO PMID:22915134; ISO PMID:24859607
- AIF1: ISO PMID:19520144
- AIFM1: ISO PMID:12091479
- AKT1: IEP PMID:16234845
- ALB: EXP from CTD PMID:17188501
- AMBP: IEP PMID:14592616
- ANK3: ISO PMID:20557305
- ANP32A: ISO PMID:24385964
- APAF1: ISO PMID:11567033
- APBB1: ISO PMID:12707777
- APEX1: EXP from CTD PMID:11447995
- APOD: ISO PMID:10501208
- APOE (apolipoprotein E): IEA from GAD PMID:15118671
- APP: IEP PMID:16300758
- AQP4: ISO PMID:21083433; ISO PMID:21488209
- ASIC1: EXP from CTD PMID:21307247
- ASTN1: EXP from CTD PMID:14499481
- ATG12: ISO PMID:18059433
- ATP5PD: treatment, ISO PMID:26813465
- AVPR1A: ISO PMID:17244947
- BAD: ISO PMID:15941375
- BAX: treatment, ISO PMID:20888848
- BCAT1: ISO PMID:10686349
- BCL2: ISO PMID:18093155 | treatment, ISO PMID:20888848
- BDNF: EXP from CTD PMID:15500971; IEP PMID:20544832
- BECN1: EXP from CTD PMID:34929507; ISO PMID:16874043; ISO PMID:18500386; 1 more
- BIRC5: ISO PMID:15453988
- BMP6: ISO PMID:16388909
- BMPR2 (bone morphogenetic protein receptor type 2): ISO PMID:9080432
- BYSL: ISO PMID:15305856
- C1QA: ISO PMID:23808389
- C3: ISO PMID:23808389
- CASK: ISO PMID:25089700
- CASP1: ISO PMID:17188500
- CASP12: severity, ISO PMID:14675152
- CASP3: treatment, ISO PMID:20888848
- CASP8: ISO PMID:15590916
- CAST: severity, ISO PMID:15307896
- CCL2 (C-C motif chemokine ligand 2): EXP from CTD PMID:21549006; ISO PMID:19210118 | treatment, ISO PMID:11113322
- CCL20: treatment, ISO PMID:22040257
- CCR5: ISO PMID:24344922
- CD14: EXP from CTD PMID:21549006
- CD40: treatment, ISO PMID:23924471
- CD40LG: ISO PMID:11755016 | treatment, ISO PMID:25972624
- CDKN1A: EXP from CTD PMID:40852845; ISO PMID:9914434
- CDKN1B (cyclin dependent kinase inhibitor 1B): ISO PMID:21728064
- CEBPA: ISO PMID:19833158
- CEBPB: EXP from CTD PMID:21549006; ISO PMID:19833158
- CES1: EXP from CTD PMID:23159883
- CFB (complement factor B): EXP from CTD PMID:17474994
- CHRM2: EXP from CTD PMID:23159883
- CHRNA7: EXP from CTD PMID:23159883
- CLEC4E: EXP from CTD PMID:21549006
- CNP: ISO PMID:20215974
- COMT (catechol-O-methyltransferase): ISO PMID:17240060
- CRP: disease progression, IEP PMID:24456846
- CSF2: disease progression, ISO PMID:21515263
- CSF3 (colony stimulating factor 3): EXP from CTD PMID:21549006 | treatment, IDA PMID:24239694
- CSPG4 (chondroitin sulfate proteoglycan 4): ISO PMID:19473238
- CUL5: ISO PMID:17010517
- CXCL1: ISO PMID:19471279
- CXCL10: EXP from CTD PMID:21549006
- CXCL2: ISO PMID:19210118
- CYP11A1 (cytochrome P450 family 11 subfamily A member 1): ISO PMID:16329132
- CYP4F12: ISO PMID:18847377
- DAB2: ISO PMID:15774263
- DNMT1: ISO PMID:19429151
- DPYSL2: ISO PMID:17402852
- DRD2: ISO PMID:18509630
- DUSP5: ISO PMID:12503083
- EIF2S1: ISO PMID:11526986
- EIF3E: treatment, ISO PMID:22960363
- ELK1: ISO PMID:15362724
- ENO2: EXP from CTD PMID:34533065
- EPAS1: treatment, ISO PMID:22960363
- EPHA4: IEP PMID:22318127
- EPHX2: ISO PMID:21075124
- EPO: EXP from CTD PMID:20833152; ISO PMID:18093155 | treatment, IDA PMID:23063952
- EPOR: ISO PMID:18093155
- F2: severity, IDA PMID:21355766
- FAS: ISO PMID:16078565; ISO PMID:19107989
- FGF2: EXP from CTD PMID:21269288
- FMR1: ISO PMID:16510718
- FOS: EXP from CTD PMID:9630518
- FOXP1: treatment, ISO PMID:26842647
- G6PD: ISO PMID:18501200
- GABRB3: EXP from CTD PMID:23159883
- GABRG3: EXP from CTD PMID:23159883
- GDNF (glial cell derived neurotrophic factor): ISO PMID:18501516
- GJA1: treatment, ISO PMID:23485053
- GJA5: ISO PMID:21895483
- GPX1: ISO PMID:15791111
- GRM8: EXP from CTD PMID:23159883
- GSK3B: EXP from CTD PMID:24675465; ISO PMID:22643085
- GSN: ISO PMID:14588109
- HCN1: ISO PMID:11726545
- HMGB1: treatment, ISO PMID:22915134
- HMGCR: ISO PMID:18562561
- HMOX1: ISO PMID:23470432
- HP: ISO PMID:23172820
- HSPA1A: EXP from CTD PMID:21549006; ISO PMID:21549006
- HSPA4: ISO PMID:22067617
- HSPB1 (heat shock protein family B (small) member 1): ISO PMID:11746764
- HTR7 (5-hydroxytryptamine receptor 7): ISO PMID:22465320
- ICAM1: ISO PMID:16230799
- IFNL3: EXP from CTD PMID:23159883
- IGF1: treatment, IDA PMID:9344566
- IGF2: ISO PMID:11123717
- IL10 (interleukin 10): EXP from CTD PMID:21549006 | severity, IEP PMID:23075771 | treatment, ISO PMID:23971414
- IL12RB2: EXP from CTD PMID:23159883
- IL13RA2: EXP from CTD PMID:23159883
- IL16: ISO PMID:17983426
- IL17RD: EXP from CTD PMID:23159883
- IL18: ISO PMID:17188500 | severity, ISO PMID:17188500
- IL18R1: EXP from CTD PMID:23159883
- IL1A: EXP from CTD PMID:21549006; ISO PMID:16024175
- IL1B: EXP from CTD PMID:19800810; ISO PMID:16024175; ISO PMID:17612572; 1 more
- IL1R1 (interleukin 1 receptor type 1): EXP from CTD PMID:21549006
- IL1RN: EXP from CTD PMID:25665855
- IL2: EXP from CTD PMID:23159883
- IL3 (interleukin 3): IEP PMID:20717122 | disease progression, ISO PMID:21515263
- IL31RA: EXP from CTD PMID:23159883
- IL4: ISO PMID:24519543
- IL5 (interleukin 5): ISO PMID:24602693 | treatment, ISO PMID:24530657
- IL6: EXP from CTD PMID:19800810; ISO PMID:10027774
- IL7: EXP from CTD PMID:23159883
- IL9R (interleukin 9 receptor): EXP from CTD PMID:23159883
- IRF1 (interferon regulatory factor 1): EXP from CTD PMID:21549006; ISO PMID:12503083
- JAK2: ISO PMID:21596098
- JUN: EXP from CTD PMID:21549006
- KCNJ10: ISO PMID:20861444
- KDR: ISO PMID:19733172; ISO PMID:21307798
- LEP: ISO PMID:21276361
- LSG1: EXP from CTD PMID:14499481
- LY86: EXP from CTD PMID:21549006
- MAG: susceptibility, ISO PMID:17156367
- MAP1B: ISO PMID:10906717
- MAP1LC3A: ISO PMID:24221859
- MAP2: ISO PMID:20568963; ISO PMID:21401443
- MAP3K7: treatment, ISO PMID:26100626; ISO PMID:27000704; ISO PMID:33414375
- MBL2: disease progression, ISO PMID:18183030
- MBP: ISO PMID:18583256
- MDM2: ISO PMID:15165363
- MIF: ISO PMID:15922484
- MIR132: EXP from CTD PMID:23159883
- MIR144: ISO PMID:25089700
- MIR153-2: ISO PMID:25089700
- MIR183: EXP from CTD PMID:23159883
- MMP9: EXP from CTD PMID:19631748; ISO PMID:16671440 | treatment, ISO PMID:24661104
- MPO (myeloperoxidase): EXP from CTD PMID:23159883
- MT-CO2: ISO PMID:11686499
- MT2A: ISO PMID:15650329; ISO PMID:22363575
- MT3: ISO PMID:10218634; ISO PMID:10595827 | treatment, ISO PMID:16314047
- MYOC (myocilin): ISO PMID:12799138
- NFE2L2: ISO PMID:18787991; ISO PMID:25089700
- NGB: severity, ISO PMID:21915648
- NGFR: treatment, ISO PMID:23940017
- NOS2: ISO PMID:11526986
- NOX4: EXP from CTD PMID:36762617
- NPPB: EXP from CTD PMID:19803787; IEP PMID:23837838
- NPY: ISO PMID:23570732
- NQO1: ISO PMID:18787991 | treatment, ISO PMID:20864352
- NT5E: ISO PMID:21337375
- P2RY1: ISO PMID:19115395
- PALLD (palladin, cytoskeletal associated protein): ISO PMID:12932445
- PARP1: EXP from CTD PMID:17640816
- PAWR: ISO PMID:11421591
- PDE4D: ISO PMID:23057870
- PDGFA: ISO PMID:9645955
- PDGFB: ISO PMID:9645955
- PDGFRA: ISO PMID:9645955
- PDGFRB: ISO PMID:9645955
- PECAM1: ISO PMID:22658532
- PGLYRP1: EXP from CTD PMID:21549006
- PGR: ISO PMID:23211561
- PHB1: ISO PMID:17518533
- PHB2: ISO PMID:24566151
- PIAS1: ISO PMID:21545521
- PPARA (peroxisome proliferator activated receptor alpha): ISO PMID:18562561
- PPARGC1A: ISO PMID:22642418 | treatment, ISO PMID:24345766
- PPP3CA: EXP from CTD PMID:14499481; ISO PMID:19751097
- PRF1: IEP PMID:20537642
- PTGER3: ISO PMID:15234107
- PTGS1: IEP PMID:12005397; ISO PMID:11565600; ISO PMID:19719848
- PTGS2: EXP from CTD PMID:12410334; ISO PMID:19719848; ISO PMID:21866634
- PTPRZ1: ISO PMID:12088737
- RCHY1: ISO PMID:21728064
- REG3A: ISO PMID:19351265
- RELA: ISO PMID:18288455
- RET: ISO PMID:18501516
- RHOA: ISO PMID:17929039
- ROBO1: ISO PMID:16262652; ISO PMID:26550694
- ROBO2: ISO PMID:16262652
- ROBO3: ISO PMID:16262652
- RPS27A: ISO PMID:17936732
- S100B: EXP from CTD PMID:11520488 | severity, IEP PMID:21976236
- SELE: ISO PMID:19107536
- SERPINC1: EXP from CTD PMID:21534203
- SERPINF1: ISO PMID:17709187 | treatment, IMP PMID:20142768
- SIRT1: treatment, ISO PMID:17970622
- SKP2: ISO PMID:19852587
- SLC18A3: ISO PMID:18848922
- SLIT1: ISO PMID:16262652
- SLIT2: exacerbates, ISO PMID:26550694
- SLIT3 (slit guidance ligand 3): ISO PMID:16262652
- SNCA: ISO PMID:14637093; ISO PMID:25089700
- SNCB: ISO PMID:14637093
- SNCG: ISO PMID:14637093
- SNW1: ISO PMID:22965216
- SOD1: ISO PMID:16248885
- SOD2: EXP from CTD PMID:24462953; ISO PMID:16248885
- SPARC: ISO PMID:9704602
- SSTR2: ISO PMID:11879809
- SSTR3: ISO PMID:11879809
- SSTR4: ISO PMID:11879809
- STAT1: ISO PMID:21596098
- STAT3: ISO PMID:21596098; ISO PMID:22145815; ISO PMID:22827467
- STRN: ISO PMID:16351572
- TARDBP: IEP PMID:22101322
- TF: ISO PMID:22538758
- TH: ISO PMID:21047500
- THBD: onset, IEP PMID:17895610
- TICAM2: EXP from CTD PMID:21549006
- TIMP1: ISO PMID:10719361
- TIMP2 (TIMP metallopeptidase inhibitor 2): ISO PMID:10719361
- TJP1: ISO PMID:19889224
- TLR1: EXP from CTD PMID:21549006
- TLR2: EXP from CTD PMID:21549006; ISO PMID:18316784
- TLR4: EXP from CTD PMID:21549006; ISO PMID:18316784
- TLR9: EXP from CTD PMID:21549006
- TNF: EXP from CTD PMID:19800810; ISO PMID:10674461
- TNFRSF13B: EXP from CTD PMID:23159883
- TNFRSF13C: EXP from CTD PMID:23159883
- TNFRSF14: EXP from CTD PMID:23159883
- TNFRSF1A: EXP from CTD PMID:21549006; ISO PMID:17074049
- TNFSF10: EXP from CTD PMID:23159883
- TNFSF12: EXP from CTD PMID:23159883
- TRAF4 (TNF receptor associated factor 4): EXP from CTD PMID:23159883
- TRPM2: ISO PMID:20309649
- UBA52: ISO PMID:17936732
- UCP2 (uncoupling protein 2): EXP from CTD PMID:12858170; IMP PMID:12858170
- VEGFA (vascular endothelial growth factor A): EXP from CTD PMID:18065154; ISO PMID:12230324
- VEGFB: ISO PMID:12230324
- VIM: ISO PMID:15527750; ISO PMID:19728994
- XDH: treatment, ISO PMID:26528358

Further genes annotated to more specific terms (51):
- TGFB1 (transforming growth factor beta 1)
- DRD3 (dopamine receptor D3)
- PPP3R2 (protein phosphatase 3 regulatory subunit B, beta)
- PDYN (prodynorphin)
- HSP90AA1 (heat shock protein 90 alpha family class A member 1)
- NTRK2 (neurotrophic receptor tyrosine kinase 2)
- LAMA1 (laminin subunit alpha 1)
- GNAL (G protein subunit alpha L)
- CAPN1 (calpain 1)
- CTNNB1 (catenin beta 1)
- CIT (citron rho-interacting serine/threonine kinase)
- PHACTR1 (phosphatase and actin regulator 1)
- PPP3R1 (protein phosphatase 3 regulatory subunit B, alpha)
- PDE10A (phosphodiesterase 10A)
- DRD1 (dopamine receptor D1)
- PTGER2 (prostaglandin E receptor 2)
- TP53 (tumor protein p53)
- METTL14 (methyltransferase 14, N6-adenosine-methyltransferase non-catalytic subunit)
- CASP9 (caspase 9)
- CD8A (CD8 subunit alpha)
- NR3C1 (nuclear receptor subfamily 3 group C member 1)
- UBE4B (ubiquitination factor E4B)
- GRIA1 (glutamate ionotropic receptor AMPA type subunit 1)
- CAPN2 (calpain 2)
- DRD4 (dopamine receptor D4)
- SOX2 (SRY-box transcription factor 2)
- FUBP1 (far upstream element binding protein 1)
- NGF (nerve growth factor)
- ADAM10 (ADAM metallopeptidase domain 10)
- NCSTN (nicastrin)
- CYP2D6 (cytochrome P450 family 2 subfamily D member 6 (gene/pseudogene))
- OCLN (occludin)
- TPH2 (tryptophan hydroxylase 2)
- CXCL12 (C-X-C motif chemokine ligand 12)
- WNT3A (Wnt family member 3A)
- PYCARD (PYD and CARD domain containing)
- BID (BH3 interacting domain death agonist)
- MMP2 (matrix metallopeptidase 2)
- CFL1 (cofilin 1)
- PSEN1 (presenilin 1)
- MIR155 (microRNA 155)
- ITGB1 (integrin subunit beta 1)
- CD163 (CD163 molecule)
- NMNAT1 (nicotinamide nucleotide adenylyltransferase 1)
- AHR (aryl hydrocarbon receptor)
- CCNG1 (cyclin G1)
- NOX1 (NADPH oxidase 1)
- LAMP2 (lysosome associated membrane protein 2)
- FTO (FTO alpha-ketoglutarate dependent dioxygenase)
- LCN2 (lipocalin 2)
- MAPT (microtubule associated protein tau)

Identifier: DOID:9000998
Synonyms: Acute Brain Injuries; Acute Brain Injury; Brain Injury; Brain Laceration; Brain Lacerations; Focal Brain Injuries
Parent terms: is a Craniocerebral Trauma; is a brain disease
Child terms with annotated genes: traumatic brain injury (71); brain compression (1); Diffuse Brain Injuries (2); Chronic Brain Injury (2)
